Organism: Homo sapiens
Source: DGIdb

Targets (10):
- STK39 (serine/threonine kinase 39): PharmGKB
- KIRREL2 (kirre like nephrin family adhesion molecule 2): PharmGKB
- AGTR1 (angiotensin II receptor type 1): inhibitor; ChEMBL, DTC, GuideToPharmacology, PharmGKB, TEND, TTD, TdgClinicalTrial
- NPHS1 (NPHS1 adhesion molecule, nephrin): PharmGKB
- UGT1A1 (UDP glucuronosyltransferase family 1 member A1): PharmGKB
- SLC22A12 (solute carrier family 22 member 12): PharmGKB
- UGT2B7 (UDP glucuronosyltransferase family 2 member B7): PharmGKB
- CYP3A5 (cytochrome P450 family 3 subfamily A member 5): PharmGKB
- CAMK1D (calcium/calmodulin dependent protein kinase ID): PharmGKB
- CYP3A4 (cytochrome P450 family 3 subfamily A member 4): DTC, PharmGKB

Compound: LOSARTAN POTASSIUM
